Organism: Homo sapiens
Source: Harmonizome dataset HMDB Metabolites of Enzymes
Set type: metabolite
Association: protein-metabolite associations by manual literature curation
Measurement: association by literature curation

Genes (39):
B3GALT5, B3GNT5, CD1A, CD1B, CD1C, CD1D, CD1E, CPTP, GBA2, GBGT1, GLTP, GLTPD2, GM2A, GPAA1, LBP, NPC2, PIGA, PIGB, PIGC, PIGF, PIGG, PIGH, PIGK, PIGL, PIGM,
PIGN, PIGO, PIGP, PIGQ, PIGS, PIGT, PIGU, PIGV, PIGW, PIGX, PIGY, PIGZ, PLEKHA8, PLEKHA8P1

Gene list: Ganglioside GT3 (d18:0/20:0)
Link: http://www.hmdb.ca/metabolites/HMDB12058
